ZNF644 (zinc finger protein 644) (part 2 of 2)
Homo sapiens, TFLink, small- and large-scale evidence

Targets, continued:
MTMR3 MTMR9 MTPN MTR MTRF1 MTRF1L MTRFR MTTP MTX3 MUC1 MUS81 MVB12B MVK MVP MX2 MXD1 MXI1 MXRA7 MYB MYBPC1 MYCBP2 MYCBPAP MYCL MYD88 MYDGF
MYEF2 MYG1 MYH9 MYL4 MYNN MYO10 MYO15A MYO15B MYO18B MYO19 MYO1A MYO1B MYO1D MYO1E MYO5C MYO6 MYO7A MYOM3 MYRF MYSM1 MZF1 MZT2A N4BP1 N4BP2L2 NAA20
NAA35 NAA50 NAAA NAALAD2 NAALADL1 NABP1 NABP2 NACA NAE1 NAGA NAGLU NAGPA NANOGP8 NANS NAPEPLD NAPG NAT8 NAV2 NBAS NBEAL1 NBN NBPF1 NBPF12 NBPF19 NCAM1
NCAPH2 NCBP3 NCEH1 NCLN NCMAP NCOA4 NCOA5 NCOA7 NCOR1 NCSTN NDC1 NDC80 NDE1 NDFIP2 NDRG1 NDRG2 NDRG3 NDUFA12 NDUFA5 NDUFAB1 NDUFAF1 NDUFAF2 NDUFAF4 NDUFAF5 NDUFAF6
NDUFAF7 NDUFB1 NDUFB3 NDUFB7 NDUFB9 NDUFC1 NDUFC2 NDUFC2-KCTD14 NDUFS1 NDUFS2 NDUFS3 NDUFS4 NDUFS5 NDUFS7 NECAB2 NECAB3 NECAP1 NECAP2 NECTIN1 NECTIN2 NEDD4 NEDD4L NEDD8 NEDD8-MDP1 NEDD9
NEK11 NEK2 NEK3 NEK6 NEK9 NELFA NELFCD NELFE NEMF NENF NET1 NETO2 NEU4 NEURL2 NEUROD4 NEXN NF1 NF2 NFATC3 NFATC4 NFE2 NFE2L1 NFE2L2 NFE2L3 NFIA
NFIC NFIL3 NFIX NFKB1 NFKBIA NFKBIB NFU1 NFX1 NFYA NFYB NFYC NGDN NGEF NHEJ1 NHLRC1 NHSL1 NIBAN2 NICOL1 NID1 NIPSNAP2 NIT2 NKAIN1 NKD1 NKIRAS2 NKPD1
NKTR NKX3-2 NLE1 NLN NLRC4 NLRC5 NLRX1 NMD3 NME6 NMI NMRAL1 NMT1 NNT NOAZFP NOD1 NOD2 NOL11 NOL3 NOL7 NOL9 NOLC1 NOMO1 NOMO3 NOP10 NOP14
NOP53 NOP56 NOP58 NOP9 NOPCHAP1 NOS2 NOS3 NOSIP NOTCH2NLA NOX1 NOX5 NOXO1 NPAT NPC1L1 NPDC1 NPEPPS NPIPB2 NPL NPPB NPRL2 NPTN NPY1R NQO2 NR0B2 NR1H2
NR1H3 NR1I3 NR2C1 NR2F2 NR2F6 NR3C1 NR6A1 NRBF2 NRBP1 NRF1 NRIP3 NRL NRP1 NRSN2 NSA2 NSD1 NSD2 NSFL1C NSG2 NSL1 NSMAF NSMCE1 NSRP1 NT5C3A NT5DC1
NT5DC4 NT5M NTN4 NTNG1 NTPCR NTRK1 NTSR1 NUAK2 NUBPL NUCB1 NUCLEOLIN NUDC NUDCD1 NUDT13 NUDT16 NUDT19 NUDT4 NUDT4B NUDT7 NUF2 NUFIP1 NUFIP2 NUP153 NUP188 NUP205
NUP210 NUP35 NUP43 NUP54 NUP85 NUP98 NUPR1 NUS1 NUTF2 NUTM1 NXPH1 NYNRIN OARD1 OAS3 OAZ1 OBI1 OCIAD1 ODAD1 ODAD3 ODAD4 ODC1 ODR4 OGA OGDHL OLFM1
OLFML3 OLR1 OMA1 OMG ONECUT1 OPA1 OPLAH OPN4 OPRM1 OR2F1 ORAI1 ORC2 ORM1 ORM2 ORMDL3 OS9 OSBP2 OSBPL10 OSBPL9 OSER1 OSGEPL1 OSGIN1 OST4 OTOR OTUD3
OTUD4 OTUD6B OTUD7A OTUD7B OXA1L OXCT1 OXR1 P2RX4 P2RX6 P2RX7 P2RY6 P3H2 P4HA1 P4HA3 P4HB PAAT PABIR2 PABPN1 PACRG PACS2 PACSIN2 PACSIN3 PAFAH1B2 PAFAH2 PAH
PAICS PAIP2 PAK1 PAK5 PALM2AKAP2 PALMD PAM16 PANK1 PANK4 PAPSS1 PAQR4 PARL PARN PARP1 PARP16 PARP2 PARP4 PARP8 PARVA PATL2 PATZ1 PAXBP1 PBDC1 PC PCBD2
PCBP1 PCBP2 PCCA PCCB PCDH1 PCDHA7 PCDHB7 PCDHB9 PCED1B PCF11 PCGF5 PCID2 PCIF1 PCK1 PCK2 PCLAF PCLO PCMTD1 PCNA PCNP PCNX1 PCSK1 PCSK6 PCSK9 PCYOX1
PCYT1A PDCL PDE11A PDE12 PDE3B PDE4A PDE4C PDE6D PDGFB PDGFC PDGFD PDGFRB PDHB PDHX PDIA5 PDK4 PDLIM1 PDLIM5 PDS5A PDS5B PDSS1 PDSS2 PDXDC1 PDXP PDZD2
PDZD7 PDZD8 PEAK1 PEBP1 PEG3 PELI1 PELO PEMT PER2 PET117 PEX19 PEX2 PEX26 PEX3 PEX5 PFDN5 PFKFB1 PFKFB4 PFN2 PGAP2 PGAP4 PGBD1 PGBD3 PGBD4 PGBD5
PGF PGM2 PGM2L1 PGP PGRMC2 PGS1 PHACTR1 PHACTR2 PHACTR4 PHAF1 PHB1 PHB2 PHF1 PHF10 PHF12 PHF13 PHF20L1 PHF21A PHKB PHLDA3 PHLDB1 PHLDB2 PHLPP1 PHYH PHYHIP
PI16 PI4K2A PI4KB PIAS2 PICALM PIERCE1 PIF1 PIGB PIGBOS1 PIGC PIGF PIGH PIGK PIGL PIGM PIGS PIGT PIGU PIGW PIGZ PIH1D1 PIK3AP1 PIK3C3 PIK3IP1 PIK3R1
PIK3R3 PIKFYVE PIM1 PINK1 PIP4P1 PIP4P2 PIP5K1B PIPOX PIR PISD PITPNC1 PITPNM3 PITX1 PIWIL2 PIWIL4 PKD1L2 PKD2 PKHD1L1 PKIG PKLR PKN3 PKNOX1 PKP4 PLA2G12A PLA2G1B
PLA2G6 PLAAT4 PLAAT5 PLAGL2 PLAT PLCB1 PLCG2 PLCH1 PLCXD2 PLD1 PLEK2 PLEKHA1 PLEKHB1 PLEKHB2 PLEKHF2 PLEKHG2 PLEKHG5 PLEKHG6 PLEKHM1 PLEKHM3 PLEKHS1 PLGRKT PLIN2 PLIN3 PLOD2
PLPBP PLPP3 PLPP6 PLPPR1 PLS1 PLSCR4 PLXDC1 PLXNB1 PLXNB3 PLXNC1 PMFBP1 PMPCB PMS2 PNISR PNKD PNMT PNP PNPLA6 PNPO PNPT1 POC1B POC1B-GALNT4 PODXL2 POFUT1 POFUT3
POGK POGLUT1 POGLUT2 POGLUT3 POGZ POLA1 POLD3 POLD4 POLE2 POLE3 POLG POLM POLQ POLR1F POLR1G POLR1H POLR2A POLR2B POLR2C POLR2D POLR2M POLR3A POLR3C POLR3E POLR3G
PON1 POR POT1 POTEF POU2AF1 POU2AF3 POU6F1 POU6F2 PPA1 PPA2 PPARD PPARGC1A PPARGC1B PPAT PPCDC PPEF2 PPFIA3 PPFIA4 PPFIBP2 PPHLN1 PPIA PPIB PPIC PPID PPIG
PPIL1 PPIP5K2 PPM1B PPM1E PPM1H PPM1K PPM1N PPME1 PPP1CC PPP1R12A PPP1R12B PPP1R12C PPP1R15A PPP1R1A PPP1R21 PPP1R35 PPP1R42 PPP1R9A PPP2CA PPP2CB PPP2R1B PPP2R2A PPP2R3B PPP2R3C PPP2R5A
PPP2R5C PPP4R1 PPP4R2 PPP4R4 PPP5D1P PPP6C PPP6R1 PPRC1 PPT1 PPWD1 PRAG1 PRCD PRCP PRDM1 PRDM10 PRDM15 PRDM2 PRDX3 PRDX6 PREB PRELID1 PREPL PRH1 PRICKLE2 PRIMPOL
PRKAA1 PRKAA2 PRKAB1 PRKAG1 PRKAR1A PRKCA PRKCE PRKCH PRKCSH PRKCZ PRKD1 PRKDC PRKN PRKRIP1 PRLHR PRLR PRM3 PRMT2IP PRMT3 PRMT5 PRMT6 PRNP PRODH2 PROK2 PRORP
PROSER2 PROX1 PRP4K PRPF3 PRPF31 PRPF38B PRPF40A PRPF40B PRPS1 PRPS2 PRPSAP2 PRR13 PRR14 PRR16 PRR3 PRR4 PRR5 PRR7 PRRC1 PRRG2 PRSS36 PRTG PRUNE1 PRXL2A PSAT1
PSD4 PSMA5 PSMB1 PSMB10 PSMB2 PSMB5 PSMC1 PSMC2 PSMC3 PSMC4 PSMC5 PSMC6 PSMD1 PSMD11 PSMD14 PSMD3 PSMD4 PSMD5 PSMD9 PSME3 PSMF1 PSMG4 PSPC1 PSPH PSTK
PTAR1 PTBP1 PTBP2 PTBP3 PTCD1 PTCD3 PTCH1 PTDSS1 PTDSS2 PTEN PTGES3 PTGR1 PTHLH PTK2 PTK2B PTMA PTMS PTP4A2 PTP4A3 PTPA PTPN12 PTPN18 PTPN22 PTPN7 PTPRA
PTPRF PTPRG PTPRH PTPRK PTPRM PTPRN PTPRN2 PTRHD1 PTS PUM1 PURA PUS10 PUS7L PVRIG PWP1 PWWP2A PWWP3A PXN PXT1 PYCARD PYGL PYM1 PYROXD1 QRICH1 QTGAL
QTRT1 R3HCC1 R3HCC1L RAB11A RAB11FIP3 RAB15 RAB17 RAB18 RAB1A RAB21 RAB22A RAB24 RAB27A RAB29 RAB31 RAB32 RAB33B RAB34 RAB37 RAB39A RAB3C RAB3D RAB3GAP2 RAB3IL1 RAB42
RAB43 RAB4A RAB5A RAB6A RAB7A RAB7B RAB9A RABAC1 RABGAP1 RABGAP1L RABGGTA RABGGTB RABL2B RAC1 RACK1 RAD18 RAD51AP1 RAD9B RAF1 RAG1 RAI14 RALBP1 RALGAPA1 RALGDS RAN
RANBP10 RANBP2 RANGAP1 RAP1GAP RAP1GDS1 RAP2C RAPGEF2 RAPGEF5 RAPGEF6 RASA1 RASGRF1 RASSF5 RAVER2 RBBP4 RBBP5 RBBP8 RBBP9 RBFOX2 RBIS RBKS RBL1 RBM12 RBM12B RBM15B RBM17
RBM19 RBM23 RBM25 RBM26 RBM27 RBM28 RBM34 RBM38 RBM39 RBM45 RBM47 RBM4B RBMXL1 RBPJ RBSN RC3H1 RC3H2 RCAN1 RCAN3 RCC1 RCC2 RCHY1 RCL1 RCN1 RCSD1
RDH11 REDIC1 REEP3 REEP5 REG4 REL REPIN1 REPS1 RERE RESF1 RESP18 RETREG2 REV1 REXO2 REXO5 RFC1 RFC2 RFC5 RFESD RFK RFT1 RFX4 RGMB RGR RGS14
RGS3 RGS5 RHBDD1 RHBDF1 RHBG RHEB RHEX RHOBTB1 RHOBTB2 RHOBTB3 RHOC RHOF RHOG RHOH RHOJ RIC8B RICTOR RIF1 RILP RIMKLA RIMOC1 RIN1 RIN3 RING1 RINT1
RIOK2 RIPK1 RIPK4 RIPOR3 RIT1 RITA1 RLF RLIM RMC1 RMDN1 RMDN2 RMI2 RMND5A RMP64 RNASE11 RNASE2 RNASE4 RNASE8 RNASEH1 RNASEH2B RND3 RNF11 RNF111 RNF115 RNF121
RNF122 RNF128 RNF130 RNF141 RNF144A RNF144B RNF145 RNF146 RNF149 RNF150 RNF167 RNF180 RNF186 RNF187 RNF19A RNF19B RNF2 RNF20 RNF207 RNF216 RNF220 RNF24 RNF39 RNF41 RNF43
RNF5 RNF6 RNFT2 RNPEPL1 RO60 ROCK1 ROR1 RORA RP9 RPA2 RPA3 RPAP2 RPAP3 RPF1 RPGRIP1L RPH3A RPH3AL RPIA RPL10A RPL12 RPL13A RPL14 RPL22L1 RPL24 RPL27
RPL27A RPL29 RPL31 RPL34 RPL36 RPL37 RPL38 RPLP1 RPN2 RPP25L RPP30 RPP40 RPRD1A RPRD1B RPRM RPS10 RPS10-NUDT3 RPS14 RPS15 RPS15A RPS2 RPS20 RPS27 RPS29 RPS6KB2
RPS7 RPSA RPTOR RRAGA RRAS RRAS2 RRBP1 RREB1 RRM1 RRM2 RRP15 RRP36 RRP8 RSAD1 RSBN1 RSF1 RSPH3 RSRC1 RSRC2 RTEL1-TNFRSF6B RTKN RTN4 RTTN RUFY1 RUFY4
RUMY1 RUNDC3A RUNX1 RUNX1T1 RUSC2 RUVBL1 RWDD3 RXRA RXRB RYBP RYK RYR2 S100A14 S100A16 S100A2 S100A4 S100P S1PR4 SAA4 SAAL1 SACK1A SACK1D SAE1 SAFB2 SAMD3
SAMD4A SAMD9L SAMTOR SAP30 SAR1B SARDH SARS1 SARS2 SART1 SART3 SASS6 SAT1 SATB2 SATL1 SAXO6 SAYSD1 SBNO2 SC5D SCAF1 SCAF11 SCAMP1 SCAMP4 SCAMP5 SCAND1 SCAND3
SCAPER SCD SCFD1 SCG2 SCG3 SCG5 SCGB2B2 SCGN SCLT1 SCLY SCMH1 SCN8A SCNM1 SCO1 SCP2 SCPEP1 SCRIB SCRT1 SCYL3 SDAD1 SDC1 SDC2 SDC4 SDCCAG8 SDE2
SDHAF2 SDHAF3 SDHB SDHC SDR42E2 SDSL SEC13 SEC14L1 SEC16B SEC22B SEC23IP SEC24C SEC24D SEC31A SEC31B SEC61A2 SEC62 SECISBP2L SECTM1 SEL1L SELENBP1 SELENOP SELENOT SEM1 SEMA3D
SEMA3G SEMA4B SEMA4C SEMA6A SEMA7A SENP1 SEPHS1 SEPTIN10 SEPTIN11 SEPTIN7 SEPTIN8 SEPTIN9 SERBP1 SERGEF SERP1 SERPINA1 SERPINA10 SERPINA11 SERPINA3 SERPINA4 SERPINA5 SERPINA7 SERPINB1 SERPINB6 SERPINB8
SERPINC1 SERPINE1 SERPINF1 SETD1B SETD4 SETD5 SETD7 SETDB2 SETMAR SEZ6 SEZ6L2 SF3A3 SF3B6 SFI1 SFPQ SFR1 SFRP1 SFT2D2 SFT2D3 SFXN1 SFXN3 SFXN5 SGK1 SGK2 SGK3
SGMS1 SGMS2 SGO1 SGPL1 SH2D6 SH3BGRL2 SH3BP2 SH3BP4 SH3BP5L SH3D19 SH3GL1 SH3KBP1 SH3PXD2B SH3RF1 SH3RF2 SH3TC2 SH3YL1 SHANK2 SHARPIN SHBG SHCBP1 SHF SHFL SHH SHISA5
SHLD1 SHLD3 SHOC2 SHOX2 SHROOM3 SIAE SIAH1 SIK2 SIK3 SIL1 SIN3A SIPA1L1 SIPA1L3 SIRPA SIRT2 SIX1 SKA1 SKAP2 SKIC8 SKIDA1 SKIL SKP2 SLAIN2 SLC11A2 SLC12A1
SLC13A3 SLC13A5 SLC14A1 SLC14A2 SLC16A13 SLC16A3 SLC16A4 SLC16A5 SLC17A2 SLC17A5 SLC17A7 SLC17A8 SLC18B1 SLC19A2 SLC1A4 SLC1A5 SLC22A11 SLC22A23 SLC22A4 SLC22A7 SLC22A9 SLC23A1 SLC24A1 SLC25A10 SLC25A11
SLC25A12 SLC25A13 SLC25A18 SLC25A22 SLC25A25 SLC25A32 SLC25A37 SLC25A45 SLC25A51 SLC25A6 SLC27A4 SLC27A5 SLC28A1 SLC29A1 SLC2A10 SLC2A14 SLC2A2 SLC2A4RG SLC2A8 SLC2A9 SLC31A1 SLC33A1 SLC33A2 SLC34A1 SLC35B1
SLC35B4 SLC35D1 SLC35F2 SLC35G2 SLC36A1 SLC36A3 SLC36A4 SLC37A2 SLC37A3 SLC38A1 SLC38A11 SLC38A4 SLC38A6 SLC38A9 SLC39A1 SLC39A10 SLC39A11 SLC39A13 SLC39A14 SLC39A3 SLC39A4 SLC39A5 SLC39A7 SLC39A8 SLC40A1
SLC41A2 SLC41A3 SLC44A1 SLC44A4 SLC45A4 SLC46A1 SLC48A1 SLC49A3 SLC4A2 SLC4A7 SLC4A8 SLC51B SLC5A10 SLC5A11 SLC5A2 SLC5A9 SLC60A1 SLC66A3 SLC68A1 SLC6A19 SLC6A6 SLC71A1 SLC7A11 SLC7A5 SLC7A6
SLC7A7 SLC7A9 SLC8A2 SLC8A3 SLC8B1 SLC9A1 SLC9A6 SLC9B1 SLCO2B1 SLF2 SLIRP SLK SLMAP SLTM SLX4 SLX4IP SLX9 SMAD3 SMAD4 SMAD5 SMAD7 SMAGP SMAP1 SMARCA2 SMARCA4
SMARCAL1 SMC3 SMC5 SMCO4 SMG1 SMG6 SMG7 SMG8 SMIM10L1 SMIM10L2A SMIM10L2B SMIM12 SMIM13 SMIM14 SMIM15 SMIM29 SMIM30 SMIM35 SMIM8 SMLR1 SMOX SMPD1 SMPD3 SMTN SMU1
SMUG1 SMURF1 SMYD5 SNAI2 SNAP47 SNAPC1 SNAPC3 SNF8 SNRNP27 SNRNP40 SNRNP48 SNRPA SNRPB2 SNRPD1 SNRPE SNRPG SNTG1 SNX1 SNX10 SNX12 SNX14 SNX16 SNX18 SNX19 SNX2
SNX21 SNX27 SNX29 SNX30 SNX31 SNX4 SNX7 SOCS3 SOCS5 SOCS6 SOCS7 SOD2 SON SORBS2 SORCS1 SORL1 SORT1 SOS1 SOWAHC SOX5 SOX6 SP1 SP100 SP140L SP3
SPA17 SPAG16 SPAG4 SPAG7 SPAG9 SPART SPAST SPATA13 SPATA17 SPATA20 SPATA4 SPATA6 SPATA7 SPCS1 SPCS2 SPDL1 SPEF2 SPESP1 SPG21 SPHK1 SPIDR SPIN2B SPIN3 SPINK1 SPINK13
SPINK4 SPINK9 SPINT2 SPOCD1 SPOCK2 SPON2 SPOP SPP1 SPPL2A SPR SPRED1 SPRED2 SPRING SPRY1 SPRY2 SPRYD4 SPRYD7 SPSB1 SPSB3 SPTA1 SPTAN1 SPTBN1 SPTBN4 SPTLC3 SPX
SQOR SRA1 SRARP SRBD1 SRC SRCIN1 SRD5A3 SREBF1 SREBF2 SRGAP2 SRGAP3 SRP19 SRP54 SRP72 SRRM1 SRRM2 SRRM3 SRSF11 SRSF3 SRSF4 SRSF5 SRSF6 SRXN1 SSBP1 SSBP3
SSBP4 SSH1 SSR1 SSR3 SSRP1 SSUH2 ST18 ST3GAL1 ST3GAL2 ST3GAL5 ST3GAL6 ST6GAL1 ST7 ST7L ST8SIA1 STAMBP STAP2 STAR STARD10 STARD13 STARD3 STARD3NL STARD5 STARD6 STARD7
STAT1 STAT3 STAT4 STAT6 STAU1 STAU2 STC2 STEAP2 STIL STIM1 STK10 STK11IP STK17A STK17B STK24 STK3 STK35 STK38L STK4 STK40 STMN3 STMP1 STOML1 STON2 STPG3
STRADB STRIP1 STUM STX12 STX16 STX16-NPEPL1 STX18 STX2 STX3 STXBP1 STXBP3 STXBP4 STXBP5L STXBP6 STYK1 SUB1 SUCLA2 SUCLG2 SUFU SUGCT SUGP2 SUGT1 SULT1A1 SULT1A2 SULT1C2
SULT2A1 SULT2B1 SULT6B1 SUMO2 SUMO3 SUN3 SUPT4H1 SUPT5H SUPV3L1 SUSD4 SUSD6 SUZ12 SVIL SVIP SVOP SWAP70 SYBU SYCE1L SYCE3 SYF2 SYMPK SYN1 SYNE1 SYNGR1 SYNGR4
SYNJ1 SYNJ2BP SYNJ2BP-COX16 SYP SYPL1 SYS1 SYS1-DBNDD2 SYT12 SYT14 SYT4 SYT8 SZT2 TAB1 TAB2 TAB3 TADA1 TAF13 TAF1C TAF2 TAF3 TAF5 TAFA2 TAFA4 TAFA5 TAL1
TANC1 TANGO6 TANK TAOK1 TAOK3 TAP1 TAP2 TAPBPL TARBP1 TARS1 TAS1R1 TAS2R14 TASOR2 TATDN3 TBC1D1 TBC1D12 TBC1D13 TBC1D16 TBC1D17 TBC1D19 TBC1D20 TBC1D22A TBC1D22B TBC1D31 TBC1D32
TBC1D4 TBC1D5 TBC1D8 TBC1D9 TBC1D9B TBCB TBCCD1 TBCD TBCK TBL1X TBL1XR1 TBP TBPL1 TBX15 TBX6 TCAF1 TCAF2C TCEA2 TCEAL1 TCERG1 TCF12 TCFL5 TCHP TCIM TCIRG1
TCP11L1 TCP11L2 TCTA TDP1 TDP2 TDRD10 TDRD7 TEAD3 TEC TEF TEFM TEP1 TERF1 TES TET1 TEX2 TEX261 TEX30 TEX48 TEX51 TEX9 TF TFAP2A TFEB TFG
TFPI TFRC TGFA TGFBI TGFBR2 TGFBRAP1 TGIF2 TGM2 TGS1 THADA THAP2 THAP4 THAP6 THAP9 THBD THBS1 THBS4 THEM4 THOC5 THRAP3 THRB THUMPD1 THUMPD2 TIA1 TIGD2
TIMCC TIMM21 TIMM22 TIMM44 TIMM50 TIMM9 TINAG TINAGL1 TINCR TINF2 TIPRL TJAP1 TJP1 TJP2 TK1 TK2 TLDC2 TLE2 TLK2 TLL2 TLR3 TM2D1 TM2D2 TM4SF1 TM4SF19
TM4SF4 TM4SF5 TM7SF3 TM9SF4 TMA16 TMBIM1 TMBIM4 TMBIM6 TMC1 TMC7 TMCC3 TMCO1 TMCO2 TMCO6 TMED1 TMED3 TMEM101 TMEM108 TMEM109 TMEM114 TMEM115 TMEM120B TMEM126B TMEM127 TMEM131
TMEM131L TMEM135 TMEM140 TMEM144 TMEM145 TMEM147 TMEM14A TMEM14B TMEM150A TMEM150B TMEM160 TMEM161B TMEM164 TMEM167A TMEM167B TMEM170A TMEM181 TMEM182 TMEM184A TMEM184B TMEM185B TMEM187 TMEM198 TMEM200A TMEM205
TMEM212 TMEM216 TMEM217 TMEM218 TMEM220 TMEM222 TMEM229B TMEM230 TMEM231 TMEM232 TMEM242 TMEM245 TMEM25 TMEM255A TMEM258 TMEM259 TMEM267 TMEM272 TMEM37 TMEM39A TMEM41A TMEM43 TMEM45A TMEM45B TMEM51
TMEM53 TMEM63A TMEM67 TMEM68 TMEM69 TMEM70 TMEM87A TMEM87B TMEM8B TMEM98 TMIGD3 TMLHE TMPPE TMPRSS3 TMPRSS6 TMPRSS9 TMT1B TMTC1 TMTC2 TMTC3 TNFAIP1 TNFAIP2 TNFRSF10A TNFRSF10C TNFRSF10D
TNFRSF19 TNFRSF1A TNFRSF21 TNFSF4 TNKS TNKS2 TNNC2 TNNI3K TNPO1 TNPO3 TNRC6A TNRC6B TNRC6C TNS1 TNS2 TNS3 TOM1 TOM1L1 TOM1L2 TOMM20 TOMM20L TOMM34 TOMM40L TOMM5 TOMM7
TOMM70 TOP1MT TOP3B TOPORS TOR1A TOR1AIP1 TOR4A TOX3 TP53 TPCN1 TPD52L1 TPD52L2 TPGS1 TPGS2 TPH2 TPK1 TPM1 TPM3 TPM4 TPMT TPR TPRA1 TPRG1 TPRKB TPT1
TRA2A TRABD2A TRAF6 TRAF7 TRAIP TRAJ40 TRAK1 TRAK2 TRAM1 TRAPPC12 TRAPPC13 TRAPPC2 TRAPPC2B TRAPPC2L TRAPPC5 TRAPPC6A TRAPPC6B TRAPPC8 TRAV5 TRAV8-6 TRBV14 TRBV20-1 TRDMT1 TRDN TREH
TREX1 TRGV1 TRIB1 TRIB3 TRIM24 TRIM25 TRIM27 TRIM29 TRIM31 TRIM32 TRIM35 TRIM38 TRIM40 TRIM41 TRIM44 TRIM46 TRIM47 TRIM50 TRIM63 TRIM65 TRIM67 TRIM69 TRIO TRIP11 TRIP4
TRMT10A TRMT11 TRMT13 TRMT5 TRMT61A TRMT61B TRMU TRNP1 TROAP TRPC4AP TRPC7 TRPM3 TRPM7 TRPV2 TRPV3 TRUB1 TSC22D1 TSC22D2 TSEN15 TSEN34 TSEN54 TSFM TSGA10 TSHR TSKU
TSLIG1 TSLIG3B TSN TSNAXIP1 TSPAN1 TSPAN12 TSPAN13 TSPAN19 TSPAN8 TSPYL1 TSR2 TSR3 TSSC4 TSSK3 TTBK1 TTC1 TTC13 TTC14 TTC19 TTC21B TTC27 TTC3 TTC31 TTC32 TTC33
TTC39A TTC39C TTC5 TTC6 TTC7A TTC7B TTI2 TTK TTL TTLL12 TTLL13 TTLL4 TTPAL TTR TUBA1B TUBA4A TUBB2B TUBGCP3 TUBGCP4 TUFT1 TULP2 TULP3 TUT1 TVP23B TVP23C
TXNDC11 TXNDC15 TXNDC17 TXNDC2 TXNDC9 TXNL1 TXNL4A TXNRD1 TYMS TYW2 TYW3 TZMP1 U2SURP UAP1 UBA2 UBA5 UBA52 UBA6 UBA7 UBAC1 UBALD1 UBALD2 UBAP1 UBAP2L UBASH3B
UBB UBE2D2 UBE2E2 UBE2E3 UBE2F UBE2F-SCLY UBE2G1 UBE2K UBE2L3 UBE2O UBE2Q1 UBE2Q2 UBE2V2 UBE2W UBE2Z UBE3A UBE3C UBE3D UBE4A UBE4B UBFD1 UBL4A UBL7 UBOX5 UBP1
UBQLN4 UBR2 UBR3 UBR4 UBR7 UBXN4 UBXN7 UCHL3 UCHL5 UCKL1 UCP2 UFC1 UFD1 UFL1 UGCG UGGT1 UGP2 UGT2A3 UGT2B10 UGT2B15 UGT2B17 UGT2B4 UGT2B7 ULK4 UMAD1
UMODL1 UNC13A UNC13D UNC80 UNC93A UNK UPF1 UPF2 UPP2 UQCC5 UQCC6 UQCR10 UQCRC2 UQCRH UQCRQ UROC1 USE1 USF1 USF2 USP11 USP14 USP15 USP2 USP22 USP24
USP28 USP3 USP30 USP31 USP32 USP34 USP35 USP36 USP39 USP40 USP43 USP45 USP48 USP53 USP54 USP6NL USP7 UTP11 UTP20 UTP23 UTP25 UTP3 UTP4 UTP6 UTS2B
VAMP2 VAMP5 VAPA VARS1 VARS2 VASN VASP VAV3 VCL VCPIP1 VDAC2 VDR VEGFA VEGFD VGF VGLL4 VIL1 VILL VIP VIPR2 VIRMA VKORC1 VMA22 VMP1 VNN3P
VOPP1 VPS13C VPS29 VPS33A VPS35L VPS36 VPS41 VPS50 VPS51 VPS54 VRK3 VSIG10 VSNL1 VSTM2L VTA1 VWA7 VWA8 VWC2L WAC WAPL WARS1 WARS2 WASHC2A WASHC2C WASHC4
WASL WBP1 WBP1L WDFY1 WDFY2 WDHD1 WDPCP WDR11 WDR12 WDR20 WDR25 WDR31 WDR33 WDR36 WDR46 WDR48 WDR59 WDR7 WDR70 WDR72 WDR74 WDR75 WDR87 WDR90 WDR91
WDSUB1 WEE1 WFDC3 WIPF2 WIZ WNK1 WNK4 WNT2B WNT3 WNT9B WRNIP1 WSB1 WSB2 WWC1 WWOX WWP1 WWP2 XBP1 XKR9 XPC XPO6 XPOT XRCC2 XRN1 XRRA1
XXYLT1 XYLB XYLT2 YAF2 YAP1 YBX1 YBX3 YES1 YIF1A YIPF5 YIPF6 YJU2 YKT6 YLPM1 YOD1 YPEL2 YTHDC1 YTHDF2 YWHAQ YWHAZ ZBBX ZBED1 ZBED3 ZBED6 ZBED8L
ZBTB12 ZBTB20 ZBTB33 ZBTB35 ZBTB38 ZBTB4 ZBTB40 ZBTB44 ZBTB48 ZC2HC1A ZC3H10 ZC3H11A ZC3H12A ZC3H12D ZC3H13 ZC3H6 ZC3H7A ZC3HAV1 ZC3HC1 ZCCHC10 ZCCHC17 ZCCHC2 ZCCHC24 ZCCHC4 ZCCHC7
ZCRB1 ZDHHC1 ZDHHC14 ZDHHC18 ZDHHC8 ZFAND1 ZFAND2B ZFAND3 ZFAND4 ZFAND5 ZFAT ZFC3H1 ZFHX3 ZFP1 ZFP30 ZFP36 ZFP36L1 ZFP37 ZFP69B ZFP91 ZFP91-CNTF ZFPM1 ZFR ZFR2 ZFX
ZFYVE1 ZFYVE26 ZFYVE28 ZHX1 ZHX1-C8orf76 ZIM2 ZKSCAN2 ZKSCAN4 ZMAT5 ZMPSTE24 ZMYM4 ZMYM6 ZMYND8 ZNF101 ZNF12 ZNF121 ZNF133 ZNF134 ZNF143 ZNF148 ZNF165 ZNF17 ZNF174 ZNF175 ZNF180
ZNF181 ZNF184 ZNF189 ZNF2 ZNF20 ZNF202 ZNF207 ZNF217 ZNF221 ZNF223 ZNF224 ZNF225 ZNF226 ZNF227 ZNF230 ZNF235 ZNF236 ZNF24 ZNF25 ZNF256 ZNF263 ZNF267 ZNF274 ZNF280B ZNF280C
ZNF280D ZNF282 ZNF283 ZNF285 ZNF292 ZNF3 ZNF30 ZNF300 ZNF318 ZNF319 ZNF32 ZNF326 ZNF331 ZNF335 ZNF337 ZNF341 ZNF343 ZNF346 ZNF350 ZNF354A ZNF354B ZNF362 ZNF37A ZNF385A ZNF385B
ZNF391 ZNF404 ZNF416 ZNF417 ZNF429 ZNF439 ZNF442 ZNF444 ZNF445 ZNF451 ZNF460 ZNF461 ZNF473 ZNF484 ZNF493 ZNF511 ZNF514 ZNF518A ZNF519 ZNF524 ZNF540 ZNF546 ZNF547 ZNF548 ZNF551
ZNF561 ZNF562 ZNF564 ZNF569 ZNF570 ZNF573 ZNF574 ZNF575 ZNF585A ZNF587 ZNF593 ZNF594 ZNF605 ZNF606 ZNF607 ZNF608 ZNF609 ZNF613 ZNF614 ZNF615 ZNF621 ZNF622 ZNF627 ZNF644 ZNF649
ZNF658 ZNF678 ZNF688 ZNF689 ZNF69 ZNF696 ZNF7 ZNF706 ZNF709 ZNF71 ZNF714 ZNF746 ZNF749 ZNF761 ZNF770 ZNF775 ZNF776 ZNF780A ZNF781 ZNF782 ZNF789 ZNF81 ZNF821 ZNF827 ZNF830
ZNF839 ZNF84 ZNF843 ZNF846 ZNF852 ZNF875 ZNF90 ZNF91 ZNFX1 ZNG1F ZNHIT1 ZNHIT6 ZNRF1 ZNRF2 ZSCAN12 ZSCAN16 ZSCAN22 ZSCAN26 ZSCAN30 ZSCAN31 ZSCAN32 ZSCAN5A ZSCAN9 ZSWIM1 ZSWIM7
ZSWIM9 ZWINT ZXDB ZZEF1 ZZZ3
